Gene set: papillary craniopharyngioma
Species: Homo sapiens
Database: Harmonizome dataset DISEASES Text-mining Gene-Disease Association Evidence Scores
Set type: disease
Association: gene-disease associations from automated text-mining of biomedical literature
Measurement: association by text-mining

Genes (7):
- SP7 (Sp7 transcription factor)
- KRT14 (keratin 14)
- KRT8 (keratin 8)
- RUNX2 (RUNX family transcription factor 2)
- CTNNB1 (catenin beta 1)
- BMP2 (bone morphogenetic protein 2)
- KRT7 (keratin 7)
